GO term: succinate-CoA ligase (ADP-forming) activity
Species: Xenopus laevis
Database: Gene Ontology annotations
Description: Catalysis of the reaction: ATP + succinate + CoA = ADP + succinyl-CoA + phosphate.
Identifier: GO:0004775
Parent terms: is a succinate-CoA ligase activity
Aspect: molecular function
Evidence codes: IEA electronic annotation

Genes annotated directly: enables, IEA (4):
sucla2.S, suclg2.L, sucla2.L, suclg1.S
